Regulator: Lef1 (lymphoid enhancer binding factor 1)
Species: Mus musculus
Database: RegNetwork

Targets (32):
Dact2 Ccnd3 Pax3 Ctbp1 Nlk Ppard Sox17 Ep300 Hmgb2 Mmp7 Ruvbl1 Mitf Myc Ccnd2 Ctnnb1 Smad4 Fosl1 Myb Jup Jun Ctbp2 Pias4 Ccnd1 Prop1 Smad2
Rag2 Crebbp Axin2 Birc5 Tle4 Esr1 Pax5
